Cell type: Centroblast/centrocytes, Spleen
Species: Mus musculus
Database: singleCellBase
Papers: Mutant EZH2 Induces a Pre-malignant Lymphoma Niche by Reprogramming the Immune Response
Tissue: Spleen

Markers, PMID 32396861 (2):
- Cd86 (CD86 antigen)
- Cxcr4 (C-X-C motif chemokine receptor 4)
